Organism: Homo sapiens
Source: Enrichr library Rummagene transcription factors
Set type: gene sets mined from supplementary tables of open-access papers
Resource: https://rummagene.com/

Genes (105):
ABHD2, ACOT7, ADORA2A, AFF1, AFTPH, ATF2, ATP11A, BRAF, CASK, CD2AP, CDC37, CDC73, CHD1, CHIC2, CKLF, CLEC5A, CLN5, CRK, CXCL16, DCAF13, DCTN4, DDX27, DENR, DNAJC1, EEF1E1,
EFR3A, EIF3C, EIF3CL, EIF4E3, ERGIC2, ESRRB, FCGR2A, FCGR2B, FCGR2C, FEM1B, FZD1, GPD2, GSPT1, GTPBP4, HAT1, HIVEP2, HMGN5, IBTK, KALRN, KEAP1, KHDRBS1, KPNA3, LIN7C, MAK16, MARK2,
MRTFB, MTDH, MTHFD2, MTREX, NACC1, NCK1, NCOA3, NIF3L1, NOC3L, NOP58, NOTCH2, NUB1, PDSS1, PILRB, PKMYT1, PLAUR, PLCL2, PLEKHF1, POP4, PPP2CB, PPP4R1, RAP1B, RAP1BL, RARS1, RBBP8,
RNF11, ROCK2, RRN3, RRN3P2, SAV1, SDC4, SEC23B, SEC24B, SEH1L, SERTAD1, SF1, SFPQ, SH3BP5, SMNDC1, SP1, SPINT2, SRSF2, STAM2, TCERG1, TCOF1, TFEC, TIMM17A, TMEM135, TOE1, TRA2A,
TRNT1, UBE2W, USP25, WAC, WDR74

Gene set: PMC6543837-Table 9.XLSX-In Vivo M1 LPS-Supplementary Table 9 IRF6
Study: PMC6543837
